DHRS9
Homo sapiens, Enrichr library BioPlex 2017

Set type: proteins that physically interact with the named protein or belong to its complex
Resource: http://bioplex.hms.harvard.edu/

Genes (10):
ATP2B2, CHIC2, EMB, GALNT11, GLMP, MAVS, SLC16A10, SLC2A8, SLC60A2, TTYH3
